Disease: growth hormone secreting pituitary adenoma
Species: Homo sapiens
Database: Rat Genome Database disease ontology annotations
Description: A pituitary tumor that secretes GROWTH HORMONE. In humans, excess HUMAN GROWTH HORMONE leads to ACROMEGALY.
Identifier: DOID:6255
Synonyms: acromegaly due to pituitary adenoma; ACROMEGALY DUE TO PITUITARY ADENOMA 1; familial somatotrophinoma; FIS; GH Secreting Pituitary Adenoma; GH-Secreting Pituitary Adenomas
Parent terms: is a functioning pituitary adenoma
Child terms with annotated genes: growth hormone secreting pituitary adenoma 2 (1); Familial Isolated Pituitary Adenoma (3)
Evidence codes: EXP inferred from experiment; IAGP association of genotype and phenotype; IEP expression pattern; ISS sequence or structural similarity

Genes annotated directly (9):
- AIP (AHR interacting HSP90 co-chaperone): IAGP from ClinVar; IAGP from ClinVar PMID:12213383; IAGP from ClinVar PMID:12810716; 19 more
- CDKN1A (cyclin dependent kinase inhibitor 1A): IEP PMID:18981426
- GH1 (growth hormone 1): EXP from CTD PMID:1611713
- GNAS (GNAS complex locus): EXP from CTD PMID:11254676
- GPR101 (G protein-coupled receptor 101): EXP from CTD
- HPGD (15-hydroxyprostaglandin dehydrogenase): IEP PMID:22580984
- MEN1 (menin 1): IAGP from ClinVar PMID:30630164; ISS from MouseDO
- PRL (prolactin): EXP from CTD PMID:2042694
- PTGS2 (prostaglandin-endoperoxide synthase 2): IEP PMID:22580984

Further genes annotated to more specific terms (2):
ALK, GNAI2
